GO term: urotensin II receptor activity
Species: Bos taurus
Database: Gene Ontology annotations
Description: Combining with urotensin II to initiate a change in cell activity.
Identifier: GO:0001604
Parent terms: is a G protein-coupled peptide receptor activity
Aspect: molecular function
Evidence codes: IBA biological aspect of ancestor; IEA electronic annotation

Genes annotated directly (2):
- GPR84 (G protein-coupled receptor 84): enables, IBA
- UTS2R (urotensin 2 receptor): enables, IEA; IBA
